Organism: Homo sapiens
Source: Harmonizome dataset HMDB Metabolites of Enzymes
Set type: metabolite
Association: protein-metabolite associations by manual literature curation
Measurement: association by literature curation

Genes (34):
- APOA4 (apolipoprotein A4)
- LIPE (lipase E, hormone sensitive type)
- APOC3 (apolipoprotein C3)
- MOGAT2 (monoacylglycerol O-acyltransferase 2)
- APOA5 (apolipoprotein A5)
- MGLL (monoglyceride lipase)
- APOB (apolipoprotein B)
- CES1 (carboxylesterase 1)
- DGAT2 (diacylglycerol O-acyltransferase 2)
- LPL (lipoprotein lipase)
- LIPC (lipase C, hepatic type)
- DGAT1 (diacylglycerol O-acyltransferase 1)
- MTTP (microsomal triglyceride transfer protein)
- CEL (carboxyl ester lipase)
- PNPLA3 (patatin like domain 3, 1-acylglycerol-3-phosphate O-acyltransferase)
- LIPF (lipase F, gastric type)
- PNLIPRP1 (pancreatic lipase related protein 1)
- PNLIP (pancreatic lipase)
- CD36 (CD36 molecule (CD36 blood group))
- SLC27A1 (solute carrier family 27 member 1)
- APOA1 (apolipoprotein A1)
- P4HB (prolyl 4-hydroxylase subunit beta)
- LIPG (lipase G, endothelial type)
- APOE (apolipoprotein E)
- MOGAT3 (monoacylglycerol O-acyltransferase 3)
- PNLIPRP2 (pancreatic lipase related protein 2 (gene/pseudogene))
- CETP (cholesteryl ester transfer protein)
- LIPA (lipase A, lysosomal acid type)
- CPT1A (carnitine palmitoyltransferase 1A)
- PLB1 (phospholipase B1)
- CPT2 (carnitine palmitoyltransferase 2)
- MOGAT1 (monoacylglycerol O-acyltransferase 1)
- CPT1B (carnitine palmitoyltransferase 1B)
- PNPLA4 (patatin like domain 4, phospholipase and triacylglycerol lipase)

Gene set: TG(16:1(9Z)/22:5(7Z,10Z,13Z,16Z,19Z)/22:6(4Z,7Z,10Z,13Z,16Z,19Z))
Link: http://www.hmdb.ca/metabolites/HMDB49027
